Organism: Drosophila melanogaster
Source: FlyBase phenotype annotations (phenotypic class, or the anatomical structure affected)

Genes whose perturbation gives this phenotype (1):
- hoip (hoi-polloi): hoip<1> (embryonic stage) PMID:26293307

Further genes annotated to more specific terms (5):
ap, Dr, drl, cdm, insc

Phenotype: muscle cell of lateral transverse muscle 1
Any muscle cell (FBbt:00005074) that is part of some lateral transverse muscle 1 (FBbt:00059143).
Identifier: FBbt:00110262
Synonyms: LT1 muscle cell
Parent terms: is a lateral transverse muscle cell; part of lateral transverse muscle 1
Child terms with annotated genes: muscle cell of mesothoracic lateral transverse muscle 1 (1); muscle cell of metathoracic lateral transverse muscle 1 (1); muscle cell of A1-7 lateral transverse muscle 1 (5)
